# Increased IgG2a Level MP:0008500

Organism: Mus musculus
Source: Enrichr library MGI Mammalian Phenotype Level 4 2024
Set type: genes associated with a phenotype
Resource: http://www.informatics.jax.org/

Genes (60):
- Fcgr2b (Fc receptor, IgG, low affinity IIb)
- Il4ra (interleukin 4 receptor, alpha)
- Pkn1 (protein kinase N1)
- Tlr8 (toll-like receptor 8)
- Nfkb2 (nuclear factor of kappa light polypeptide gene enhancer in B cells 2, p49/p100)
- Ccr7 (C-C motif chemokine receptor 7)
- Inpp5d (inositol polyphosphate-5-phosphatase D)
- Pdcd1lg2 (programmed cell death 1 ligand 2)
- Timd4 (T cell immunoglobulin and mucin domain containing 4)
- Ptprc (protein tyrosine phosphatase receptor type C)
- Lck (lck proto-oncogene, Src family tyrosine kinase)
- Il4 (interleukin 4)
- Sh2d1a (SH2 domain containing 1A)
- Fas (Fas cell surface death receptor)
- Il2 (interleukin 2)
- Stat6 (signal transducer and activator of transcription 6)
- Tyrobp (TYRO protein tyrosine kinase binding protein)
- Tnfsf10 (tumor necrosis factor (ligand) superfamily, member 10)
- Nipal3 (NIPA-like domain containing 3)
- Ighm (immunoglobulin heavy constant mu)
- Gpr15lg (G protein coupled receptor 15 ligand)
- Mavs (mitochondrial antiviral signaling protein)
- IGHA1
- Rel (Rel proto-oncogene, NFKB subunit)
- Fyn (Fyn proto-oncogene, Src family tyrosine kinase)
- Btla (B and T lymphocyte associated)
- Il13 (interleukin 13)
- Lrrc8a (leucine rich repeat containing 8A VRAC subunit A)
- Ikzf3 (IKAROS family zinc finger 3)
- Il2ra (interleukin 2 receptor, alpha chain)
- Tnip1 (TNFAIP3 interacting protein 1)
- Ro60 (Ro60, Y RNA binding protein)
- Cd22 (CD22 antigen)
- Fasl (Fas ligand)
- Il6 (interleukin 6)
- Map3k8 (mitogen-activated protein kinase kinase kinase 8)
- Tnfrsf9 (tumor necrosis factor receptor superfamily, member 9)
- Unc93b1 (unc-93 homolog B1, TLR signaling regulator)
- Dlk1 (delta like non-canonical Notch ligand 1)
- MBL1P
- Il13ra2 (interleukin 13 receptor, alpha 2)
- Abcb1b (ATP-binding cassette, sub-family B member 1B)
- Avpr1a (arginine vasopressin receptor 1A)
- Cyld (CYLD lysine 63 deubiquitinase)
- Zc3h12a (zinc finger CCCH type containing 12A)
- Jak1 (Janus kinase 1)
- Nfatc1 (nuclear factor of activated T cells, cytoplasmic, calcineurin dependent 1)
- Nos2 (nitric oxide synthase 2, inducible)
- Ccr1 (C-C motif chemokine receptor 1)
- B3gnt5 (UDP-GlcNAc:betaGal beta-1,3-N-acetylglucosaminyltransferase 5)
- Ptpn22 (protein tyrosine phosphatase, non-receptor type 22 (lymphoid))
- Tcirg1 (T cell, immune regulator 1, ATPase, H+ transporting, lysosomal V0 protein A3)
- Ch25h (cholesterol 25-hydroxylase)
- Il6st (interleukin 6 signal transducer)
- Efhd2 (EF hand domain containing 2)
- Tnfrsf21 (tumor necrosis factor receptor superfamily, member 21)
- Il10 (interleukin 10)
- Ash1l (ASH1 like histone lysine methyltransferase)
- Hsd17b11 (hydroxysteroid (17-beta) dehydrogenase 11)
- Tank (TRAF family member-associated Nf-kappa B activator)
